Organism: Homo sapiens
Source: Harmonizome dataset GO Biological Process Annotations 2025
Set type: biological process
Association: gene-biological process associations from curated gene annotations
Measurement: association by literature curation

Genes (53):
MARCHF7 PRMT3 CEP78 PARK7 ADGRB1 DTX3L PRKCG BAG2 RPS3 UFL1 SVBP SENP2 MINAR1 WNK1 AKT1 PER2 SIRT7 PINX1 NXN CDKN2A CRY1 HDAC8 OGT CAV1 ABL1
BEX4 TAF1 ARRB1 BEX2 BEX3 VPS28 HSPA1A HSPA1B TNFAIP3 KLHL40 IVNS1ABP SQSTM1 FBXO5 ISG15 N4BP1 GNL3L CAMLG U2AF2 GTPBP4 CHORDC1 DNAJA1 USP4 SH3RF2 SPRY2 SPOPL
BAG5 UBXN1 ARRB2

Gene set: negative regulation of protein ubiquitination
Any process that stops, prevents, or reduces the frequency, rate or extent of the addition of ubiquitin groups to a protein. (Gene Ontology, GO_0031397)
Link: http://amigo.geneontology.org/amigo/term/GO:0031397
